Organism: Homo sapiens
Source: Enrichr library Orphanet Augmented 2021
Set type: genes associated with a disease
Resource: http://www.orphadata.org/

Genes (103):
- ACD (ACD shelterin complex subunit and telomerase recruitment factor)
- ADISSP (adipose secreted signaling protein)
- ADRM1 (ADRM1 26S proteasome ubiquitin receptor)
- AGPAT1 (1-acylglycerol-3-phosphate O-acyltransferase 1)
- BANF1 (barrier to autointegration nuclear assembly factor 1)
- BCKDK (branched chain keto acid dehydrogenase kinase)
- CCDC124 (coiled-coil domain containing 124)
- CDK2AP2 (cyclin dependent kinase 2 associated protein 2)
- CENPT (centromere protein T)
- CHMP6 (charged multivesicular body protein 6)
- CLPP (caseinolytic mitochondrial matrix peptidase proteolytic subunit)
- COASY (Coenzyme A synthase)
- DCXR (dicarbonyl and L-xylulose reductase)
- DDX41 (DEAD-box helicase 41)
- DIPK1B (divergent protein kinase domain 1B)
- DNAJC4 (DnaJ heat shock protein family (Hsp40) member C4)
- DPM2 (dolichyl-phosphate mannosyltransferase subunit 2, regulatory)
- DXO (decapping exoribonuclease)
- EPOR (erythropoietin receptor)
- EXOSC4 (exosome component 4)
- FAM174C (family with sequence similarity 174 member C)
- FBXW9 (F-box and WD repeat domain containing 9)
- GAMT (guanidinoacetate N-methyltransferase)
- GPR137 (G protein-coupled receptor 137)
- GPS1 (G protein pathway suppressor 1)
- GTF3C5 (general transcription factor IIIC subunit 5)
- HBQ1 (hemoglobin subunit theta 1)
- HDAC10 (histone deacetylase 10)
- HEXIM2 (HEXIM P-TEFb complex subunit 2)
- HIRIP3 (HIRA interacting protein 3)
- HYAL3 (hyaluronidase 3)
- IKBKG (inhibitor of nuclear factor kappa B kinase regulatory subunit gamma)
- INAFM1 (InaF motif containing 1)
- ITGA2B (integrin subunit alpha 2b)
- KATNB1 (katanin regulatory subunit B1)
- LYPLA2 (lysophospholipase 2)
- MAZ (MYC associated zinc finger protein)
- MED16 (mediator complex subunit 16)
- MEN1 (menin 1)
- MEPCE (methylphosphate capping enzyme)
- METTL26 (methyltransferase like 26)
- MIIP (migration and invasion inhibitory protein)
- MLST8 (MTOR associated protein MLST8)
- MOSPD3 (motile sperm domain containing 3)
- MPL (MPL proto-oncogene, thrombopoietin receptor)
- MRPL28 (mitochondrial ribosomal protein L28)
- MRPL38 (mitochondrial ribosomal protein L38)
- MRPL4 (mitochondrial ribosomal protein L4)
- MRPS2 (mitochondrial ribosomal protein S2)
- NAA10 (N-alpha-acetyltransferase 10, NatA catalytic subunit)
- NAA80 (N-alpha-acetyltransferase 80, NatH catalytic subunit)
- NCKIPSD (NCK interacting protein with SH3 domain)
- NDOR1 (NADPH dependent diflavin oxidoreductase 1)
- NDUFA11 (NADH:ubiquinone oxidoreductase subunit A11)
- NOC4L (nucleolar complex associated 4 homolog)
- NPRL3 (NPR3 like, GATOR1 complex subunit)
- NT5M (5',3'-nucleotidase, mitochondrial)
- NTHL1 (nth like DNA glycosylase 1)
- PARD6A (par-6 family cell polarity regulator alpha)
- PAXX (PAXX non-homologous end joining factor)
- PCIF1 (phosphorylated CTD interacting factor 1)
- PIAS4 (protein inhibitor of activated STAT 4)
- POLR2E (RNA polymerase II, I and III subunit E)
- PPP1R35 (protein phosphatase 1 regulatory subunit 35)
- PQBP1 (polyglutamine binding protein 1)
- PRCC (proline rich mitotic checkpoint control factor)
- PRKAR1B (protein kinase cAMP-dependent type I regulatory subunit beta)
- PRR14 (proline rich 14)
- PRR7 (proline rich 7, synaptic)
- PYCR2 (pyrroline-5-carboxylate reductase 2)
- RBM42 (RNA binding motif protein 42)
- RBPMS2 (RNA binding protein, mRNA processing factor 2)
- RFNG (RFNG O-fucosylpeptide 3-beta-N-acetylglucosaminyltransferase)
- RHOT2 (ras homolog family member T2)
- RNF208 (ring finger protein 208)
- RPUSD1 (RNA pseudouridine synthase domain containing 1)
- SDR39U1 (short chain dehydrogenase/reductase family 39U member 1)
- SF3A2 (splicing factor 3a subunit 2)
- SF3B4 (splicing factor 3b subunit 4)
- SGTA (small glutamine rich tetratricopeptide repeat co-chaperone alpha)
- SHARPIN (SHANK associated RH domain interactor)
- SLC25A1 (solute carrier family 25 member 1)
- SLC39A3 (solute carrier family 39 member 3)
- SMIM1 (small integral membrane protein 1 (Vel blood group))
- SPDYC (speedy/RINGO cell cycle regulator family member C)
- SRM (spermidine synthase)
- SSNA1 (SS nuclear autoantigen 1)
- SUV39H1 (SUV39H1 histone lysine methyltransferase)
- SWI5 (SWI5 homologous recombination repair protein)
- TADA3 (transcriptional adaptor 3)
- TAF6 (TATA-box binding protein associated factor 6)
- TBC1D13 (TBC1 domain family member 13)
- THPO (thrombopoietin)
- TIMM17B (translocase of inner mitochondrial membrane 17B)
- TMEM39B (transmembrane protein 39B)
- TRAPPC1 (trafficking protein particle complex subunit 1)
- TRMT1 (tRNA methyltransferase 1)
- UBALD1 (UBA like domain containing 1)
- WDR18 (WD repeat domain 18)
- XRCC1 (X-ray repair cross complementing 1)
- YIF1B (Yip1 interacting factor homolog B, membrane trafficking protein)
- ZC3H3 (zinc finger CCCH-type containing 3)
- ZGLP1 (zinc finger GATA like protein 1)

Set: Hereditary isolated aplastic anemia ORPHA:397692
